microRNA set: Kmt5b
Species: Mus musculus
Database: miEAA, miRTarBase mature

microRNAs (4):
- mmu-miR-466i-5p
- mmu-miR-466d-5p
- mmu-miR-466k
- mmu-miR-466l-5p
